Curated Gene Ontology annotations of one organism
Evidence codes: IDA direct assay

thiosulfate dehydrogenase activity (molecular function, GO:0050338)
- tsdA (Thiosulfate dehydrogenase): enables, IDA PMID:22779704

Organism: Thiomonas intermedia K12
